Relations of Homo sapiens NKIRAS2 in curated interaction databases, through Pathway Commons

NKIRAS2 interacts with APEX1 (BioGRID) [PMID 28986522]; BTLA (BioGRID) [PMID 33961781]; CBLN4 (IntAct/BioGRID) [PMID 28514442, 33961781]; CCNF (BioGRID) [PMID 36114006]; CLEC16A (BioGRID) [PMID 36538041]; DCAF10 (IntAct/BioGRID) [PMID 28514442, 33961781]; DUSP6 (BioGRID) [PMID 27432908]; EGLN3 (BioGRID) [PMID 26972000]; GADD45A (BioGRID) [PMID 33961781]; GFOD1 (IntAct/BioGRID) [PMID 26186194, 28514442, 33961781]; GFOD2 (IntAct/BioGRID) [PMID 28514442, 33961781]; L3HYPDH (BioGRID) [PMID 26186194, 33961781]; LAMTOR5 (BioGRID) [PMID 33961781]; MAD2L2 (IntAct/BioGRID) [PMID 29656893]; MAP4K1 (BioGRID) [PMID 32640226]; NFKBIA (HPRD) [PMID 10657303]; NFKBIB (HPRD) [PMID 10657303]; NPAS1 (BioGRID) [PMID 33961781]; PAX6 (IntAct/BioGRID) [PMID 21988832]; PCNA (IntAct) [PMID 26030842]; PLEKHA4 (BioGRID) [PMID 31091453]; RALGAPA1 (IntAct/BioGRID) [PMID 28514442, 33961781]; RALGAPA2 (IntAct/BioGRID) [PMID 28514442, 33961781]; RALGAPB (IntAct/BioGRID) [PMID 28514442, 33961781]; RAP1GDS1 (IntAct/BioGRID) [PMID 28514442, 33961781].
NKIRAS2 interacts with SMN1 (IntAct/BioGRID) [PMID 21900206]; SMN2 (IntAct/BioGRID) [PMID 21900206]; TK1 (IntAct/BioGRID) [PMID 21900206]; ZRANB1 (BioGRID) [PMID 35944360].